Compound: BETHANIDINE
Species: Homo sapiens
Database: DGIdb

Targets (8):
- ADRB1 (adrenoceptor beta 1): TTD
- ADRA2C (adrenoceptor alpha 2C): TEND, TdgClinicalTrial
- ADRA1D (adrenoceptor alpha 1D): TEND, TdgClinicalTrial
- ADRA2A (adrenoceptor alpha 2A): TEND, TdgClinicalTrial
- SLC6A2 (solute carrier family 6 member 2): TEND, TdgClinicalTrial
- ADRA2B (adrenoceptor alpha 2B): TEND, TdgClinicalTrial
- ADRA1B (adrenoceptor alpha 1B): TEND, TdgClinicalTrial
- ADRA1A (adrenoceptor alpha 1A): TEND, TdgClinicalTrial
